Organism: Homo sapiens
Source: miEAA, GO Annotations indirect mature

microRNAs (9):
- hsa-miR-374a-5p
- hsa-miR-455-3p
- hsa-let-7b-5p
- hsa-miR-215-5p
- hsa-miR-155-5p
- hsa-miR-484
- hsa-miR-191-5p
- hsa-miR-192-5p
- hsa-miR-26b-5p

microRNA set: 4-alpha-glucanotransferase activity (GO:0004134)
